Cell type: Immune cell, Pancreas
Species: Mus musculus
Database: CellMarker 2.0
Cell Ontology: CL:0000738
Papers: Ductal Ngn3-expressing progenitors contribute to adult β cell neogenesis in the pancreas. Cell stem cell 2021 (PMID 34478642)
Tissue: Pancreas
Condition: normal

Marker genes (1):
- Cd74 (CD74 antigen (invariant polypeptide of major histocompatibility complex, class II antigen-associated)): experiment (PMID 34478642)
